chr5 2838635 2840734
Arabidopsis thaliana, miEAA, miRBase Cluster precursor

microRNAs (2):
- ath-MIR166c
- ath-MIR166d
